Organism: Mus musculus
Source: Alliance of Genome Resources disease annotations
Evidence codes: IEA electronic annotation

Associated genes (1):
- Gjb3 (gap junction protein, beta 3): implicated via orthology, IEA based on GJB3 (Hsa)

Disease: autosomal dominant nonsyndromic deafness 2B
An autosomal dominant nonsyndromic deafness that is characterized postlingual onset in the fourth decade of life with by high frequency progressive hearing loss and has material basis in mutation in the GJB3 gene on chromosome 1p34.3.
Identifier: DOID:0110559
Synonyms: autosomal dominant deafness 2B; AUTOSOMAL DOMINANT NONSYNDROMIC HEARING LOSS 2B; DFNA2B
Parent terms: is a autosomal dominant nonsyndromic deafness
